microRNA set: Precursor Cell Lymphoblastic Leukemia-Lymphoma
Species: Mus musculus
Database: miEAA, MNDR mature

microRNAs (5):
mmu-miR-292a-3p, mmu-miR-294-3p, mmu-miR-295-3p, mmu-miR-291b-3p, mmu-miR-291a-3p
